Organism: Rattus norvegicus
Source: Wikipathways, Enrichment Map gene sets

Genes (57):
Fes, Cblb, Jak2, Matk, Src, Mitf, Plce1, Kit, Dok1, Hck, Cltc, Lyn, Sos1, Grb2, Abl1, Socs4, Socs1, Grb7, Stat5a, Ptpn11, Vav2, Fyn, Stap1, Tnfrsf10b, Raf1,
Socs6, Pik3r2, Akt1, Mpdz, Plcg1, Map2k1, Spred1, Csf2rb, Sh2b2, Fgr, Crkl, Btk, Stat5b, Prkca, Pik3r1, Grap, Rasa1, Crk, Bad, Ptpn6, Shc1, Tec, Mapk1, Spred2, Rps6ka1,
Hras, Grb10, Socs5, Pik3cg, Stat3, Prkcb, Sh3kbp1

Pathway: Kit receptor signaling pathway
Identifier: WP147
